Disease: cytochrome P450 oxidoreductase deficiency
Species: Homo sapiens
Database: Alliance of Genome Resources disease annotations
Description: A steroid inherited metabolic disorder that is characterized by combined deficiency of P450C17 and P450C21 and accumulation of steroid metabolites and that has material basis in homozygous or compound heterozygous mutations in the POR gene, which encodes cytochrome p450 oxidoreductase, on chromosome 7q11.2.
Identifier: DOID:0080925
Synonyms: congenital adrenal hyperplasia due to cytochrome P450 oxidoreductase deficiency; disordered steroidogenesis due to cytochrome P450 oxidoreductase deficiency; DISORDERED STEROIDOGENESIS DUE TO POR DEFICIENCY
Parent terms: is a autosomal recessive disease; is a steroid inherited metabolic disorder
Evidence codes: IAGP association of genotype and phenotype

Associated genes (1):
- POR (cytochrome p450 oxidoreductase): implicated, IAGP
